# 5'-3' DNA helicase activity (GO:0043139)

Organism: Mus musculus
Source: miEAA, GO Annotations indirect mature

microRNAs (33):
mmu-miR-3473c mmu-miR-124-3p mmu-miR-544-5p mmu-miR-294-3p mmu-miR-1195 mmu-miR-3473d mmu-miR-295-3p mmu-miR-212-5p mmu-miR-105 mmu-miR-804 mmu-miR-684 mmu-miR-302d-3p mmu-miR-1199-5p mmu-miR-876-5p mmu-miR-5101 mmu-miR-509-5p mmu-miR-1896 mmu-miR-291a-3p mmu-miR-136-5p mmu-miR-709 mmu-miR-3102-3p mmu-miR-298-5p mmu-miR-3089-5p mmu-miR-302a-3p mmu-miR-3105-3p
mmu-miR-3097-3p mmu-miR-412-3p mmu-miR-302b-3p mmu-miR-713 mmu-miR-674-5p mmu-miR-717 mmu-miR-1983 mmu-miR-743b-5p
